Leptin
Homo sapiens, Enrichr library PhenGenI Association 2021

Set type: genes mapped to variants associated with a trait
Resource: https://www.ncbi.nlm.nih.gov/gap/phegeni

Genes (89):
ABCC1, ABCC8, ANK3, ARHGAP28, ARHGAP40, BANF2, CACNB2, CD93, CDH11, CENPC, CNTN6, COBLL1, CSAD, CSMD1, DOCK2, EIF3KP2, ELOCP20, EYS, FLRT2, FTO, GALC, GCKR, GPIHBP1, KCNJ11, KLF3P2,
KRT8P21, LINC00656, LINC00702, LINC00703, LINC00880, LINC01387, LOC100652911, LOC101928423, LRRIQ3, MEX3B, MIR4792, MIR8081, MTPN, MYH10, NCR3LG1, NGF, NOX5, NPBWR1, NTM, OLFM4, OR1J2, PATJ, PCDHGA1, PCDHGA10, PCDHGA11,
PCDHGA12, PCDHGA2, PCDHGA3, PCDHGA4, PCDHGA5, PCDHGA6, PCDHGA7, PCDHGA8, PCDHGA9, PCDHGB1, PCDHGB2, PCDHGB3, PCDHGB4, PCDHGB5, PCDHGB6, PCDHGB7, PCDHGC3, PCNPP3, PDYN, PDZD2, PSMC1P3, RB1CC1, RBFOX3, RPL21P59, RPL7P2,
RPS15P6, RPS23P3, RPSAP52, SLC25A6P5, SLC32A1, SLC52A1, SNORA70F, SNX19, SNX5, SPTB, TMC3, TMEM178B, VAT1L, ZFP41
